Relations of Homo sapiens NCAM1 in curated interaction databases, through Pathway Commons

NCAM1 interacts with ARF6 (BioGRID) [PMID 34079125]; ARL13B (BioGRID) [PMID 35844135]; ARL14 (BioGRID) [PMID 35844135]; ARMC1 (IntAct/BioGRID) [PMID 26186194, 28514442]; ATF1 (BIND) [PMID 15806162]; ATF2 (BIND) [PMID 15546613]; ATXN1 (IntAct/BioGRID) [PMID 23275563]; BCL3 (BIND) [PMID 15829968]; BDNF (HPRD) [PMID 10760298]; BRF2 (IntAct/BioGRID) [PMID 28514442]; CERS2 (BioGRID) [PMID 33961781]; CFTR (IntAct) [PMID 36012204]; CHUK (BIND) [PMID 15494311, 15808510]; CLEC4A (BioGRID) [PMID 33961781]; CREB1 (BIND) [PMID 15806162]; CREBBP (BIND) [PMID 15808510]; CTNNB1 (BIND) [PMID 15592430, 15829968]; CYP2S1 (IntAct/BioGRID) [PMID 28514442, 33961781]; DGUOK (IntAct/BioGRID) [PMID 26186194, 28514442]; DNAAF2 (IntAct/BioGRID) [PMID 26186194, 28514442]; E2F1 (BIND) [PMID 11799067, 15574337]; E2F2 (BIND) [PMID 15574337]; E2F3 (BIND) [PMID 15574337]; E2F4 (BIND) [PMID 11799067, 15525513, 15782160]; EGFR (BioGRID) [PMID 17995934].
NCAM1 interacts with ELK1 (BIND) [PMID 15806162]; EP300 (BIND) [PMID 15494311]; EPHA3 (BioGRID) [PMID 29670169]; ERBB2 (BIND) [PMID 15380516]; ERCC3 (BIND) [PMID 15893730]; ESR1 (BIND) [PMID 15808510]; ESX1 (BIND) [PMID 15897875]; FGFR1 (BioGRID/HPRD) [PMID 12121226, 12791257, 17005551, 18261743]; FGFR4 (IntAct/BioGRID) [PMID 35384245]; FYN (HPRD) [PMID 9079653, 11839780]; GDNF (HPRD) [PMID 12837245]; GFRA1 (HPRD) [PMID 12837245]; GPM6A (BioGRID) [PMID 33961781]; GRK2 (IntAct) [PMID 32814053]; GTF2B (BIND) [PMID 15897875]; H3-4 (BIND) [PMID 15494311]; HAX1 (IntAct/BioGRID) [PMID 26186194, 28514442, 33961781]; HDAC3 (BIND) [PMID 15494311, 15829968]; HRAS (IntAct/BioGRID) [PMID 30194290]; IFI35 (BIND) [PMID 15380516]; IFITM1 (BioGRID) [PMID 33961781]; IFITM3 (BioGRID) [PMID 33961781]; IKBKB (BIND) [PMID 15494311]; ISG20 (IntAct/BioGRID) [PMID 28514442]; ITGB1 (BioGRID) [PMID 21719291].
NCAM1 interacts with JUN (BIND) [PMID 15546613, 15806162]; KAT5 (BIND) [PMID 15829968]; KCNK3 (IntAct) [PMID 36012204]; KLF2 (BIND) [PMID 15735666]; KRAS (IntAct/BioGRID) [PMID 30194290, 34079125]; KRTCAP2 (BioGRID) [PMID 33961781]; L1CAM (HPRD) [PMID 10611478]; MAP3K1 (BIND) [PMID 15829968]; MAPT (IntAct) [PMID 35063084]; MARCKS (BioGRID) [PMID 34079125]; MBD1 (BIND) [PMID 14633992]; MBD2 (BIND) [PMID 14633992]; MBD3 (BIND) [PMID 14633992]; MDK (BioGRID) [PMID 10772929]; MECP2 (BIND) [PMID 14633992]; MED1 (BIND) [PMID 15989967]; MYC (BIND/BioGRID) [PMID 15856024, 35013218]; MYCN (BIND) [PMID 15660126]; NCAN (BioGRID/HPRD) [PMID 8910306, 29670169]; NCOA3 (BIND) [PMID 15808510]; NCOR1 (BIND) [PMID 15829968]; NCOR2 (BIND) [PMID 15494311]; NCSTN (IntAct/BioGRID) [PMID 28514442]; NFKB1 (BIND) [PMID 15494311, 15829968]; NRAS (IntAct/BioGRID) [PMID 30194290].
NCAM1 interacts with NTRK1 (BioGRID) [PMID 25921289]; NUFIP1 (IntAct/BioGRID) [PMID 26186194, 28514442, 33961781]; OPCML (IntAct/BioGRID) [PMID 28514442]; ORC2 (BIND) [PMID 15910003]; PIAS2 (BIND) [PMID 15580267]; PLCG1 (BioGRID) [PMID 23061666]; POLR2A (BIND) [PMID 15565158, 15808510, 15829968, 15899964]; PPP1CA (BioGRID) [PMID 23061666]; PRKCB (BioGRID) [PMID 12743109]; PRNP (IntAct/BioGRID/HPRD) [PMID 15146195, 27535221, 29791485]; PRPH2 (BioGRID) [PMID 33961781]; PTH2R (BioGRID) [PMID 33961781]; PTK2 (HPRD) [PMID 9079653]; RAB2A (BioGRID) [PMID 34079125]; RAB35 (BioGRID) [PMID 34079125]; RB1 (BIND) [PMID 15716956]; RBL2 (BIND) [PMID 15525513]; REEP1 (IntAct/BioGRID) [PMID 28514442, 33961781]; REEP5 (IntAct/BioGRID) [PMID 28514442, 33961781]; REEP6 (BioGRID) [PMID 33961781]; RELA (BIND) [PMID 15494311, 15652748, 15660126]; RETREG3 (IntAct/BioGRID) [PMID 26186194, 28514442]; RHEB (IntAct/BioGRID) [PMID 21988832]; RHOB (BioGRID) [PMID 34079125]; RNF4 (BioGRID) [PMID 29180619].
NCAM1 interacts with RUVBL1 (BIND) [PMID 15829968]; RUVBL2 (BIND) [PMID 15829968]; RYK (BioGRID) [PMID 33961781]; SDC1 (IntAct/BioGRID) [PMID 28514442]; SERPINB13 (BIND) [PMID 15829968]; SIGLEC9 (IntAct/BioGRID) [PMID 26186194, 28514442, 33961781]; SLC30A4 (IntAct/BioGRID) [PMID 26186194, 28514442]; SP1 (BIND) [PMID 11988536]; SPTB (BioGRID/HPRD) [PMID 12743109, 23061666]; SRF (BIND) [PMID 15806162]; ST8SIA2 (HPRD) [PMID 8702635]; ST8SIA3 (HPRD) [PMID 10766765]; ST8SIA4 (HPRD) [PMID 9774483]; STUB1 (IntAct) [PMID 32814053]; TAB2 (BIND) [PMID 15829968]; TAF1 (BIND) [PMID 15899964, 15988478]; TARDBP (IntAct/BioGRID) [PMID 28514442]; TMEM185A (IntAct/BioGRID) [PMID 26186194, 28514442]; TRIM67 (BioGRID) [PMID 36215168]; TUBB (BioGRID) [PMID 23061666]; TYRO3 (IntAct/BioGRID) [PMID 35384245]; UBE2D1 (BIND) [PMID 15494311]; UCHL1 (IntAct/BioGRID) [PMID 23061666]; XRCC5 (BIND) [PMID 15910003]; YWHAE (BIND) [PMID 15494311].
NCAM1 interacts with ZBTB17 (BIND) [PMID 15856024]; ZBTB33 (BIND) [PMID 15543138]; ZNF598 (BioGRID) [PMID 28685749]; ZRANB1 (BioGRID) [PMID 35944360].